Organism: Rattus norvegicus
Source: Alliance of Genome Resources disease annotations
Evidence codes: IEA electronic annotation

Associated genes (1):
- Dhodh (dihydroorotate dehydrogenase): implicated via orthology, IEA based on DHODH (Hsa)

Disease: postaxial acrofacial dysostosis
A syndrome characterized by severe micrognathia, cleft lip and/or palate, hypoplasia or aplasia of the postaxial elements of the limbs, coloboma of the eyelids, cup-shaped ears, and supernumerary nipples that has material basis in homozygous or compound heterozygous mutation in DHODH on 16q22.2.
Identifier: DOID:0111259
Synonyms: acrofacial dysostosis, Genee-Wiedmann type; DHODH-RELATED CONDITION; Genee-Wiedemann acrofacial dysostosis; Genee-Wiedemann syndrome; mandibulfacial dysostosis with postaxial limb anomalies; Miller syndrome
Parent terms: is a autosomal recessive disease; is a syndrome; is a Micrognathism; is a Congenital Limb Deformities; is a Multiple Abnormalities; is a Mandibulofacial Dysostosis
